Organism: Homo sapiens
Source: Harmonizome dataset DGIdb Drug Targets 2026
Set type: drug
Association: protein-drug associations by data aggregation and curation
Measurement: association by data aggregation

Genes (11):
ADRA1B ADRA2A ADRA1A ADRA2B ADRA1D CBX1 DRD2 CYP2D6 ALDH1A1 CYP3A4 NFE2L2

Set: PHENOXYBENZAMINE
Link: https://dgidb.org/results?searchType=drug&searchTerms=PHENOXYBENZAMINE
